Organism: Drosophila melanogaster
Source: Gene Ontology annotations
Aspect: cellular component
Evidence codes: IBA biological aspect of ancestor; IEA electronic annotation; ISS sequence or structural similarity

Genes annotated directly (3):
- CG3909 (uncharacterized protein): part of, ISS
- tst (twister): part of, IBA
- CG8777 (uncharacterized protein): part of, IEA; IBA

GO term: Ski complex
A protein complex that regulates RNA degradation by the exosome complex. In Saccharomyces the complex has a heterotetrameric stoichiometry consisting of one copy each of Ski2p and Ski3 and two copies of Ski8p.
Identifier: GO:0055087
Parent terms: is a protein-containing complex; part of cytoplasm
